GO term: kinociliary basal body
Species: Mus musculus
Database: Gene Ontology annotations
Description: A ciliary basal body that is part of a kinocilium.
Identifier: GO:1902636
Synonyms: cilial basal body of kinocilium; ciliary basal body of kinocilium; cilium basal body of kinocilium; kinocilial basal body; kinocilium basal body; kinocilium ciliary basal body
Parent terms: is a ciliary basal body; part of kinocilium
Aspect: cellular component
Evidence codes: IBA biological aspect of ancestor; IDA direct assay

Genes annotated directly (3):
- Cdc14a (CDC14 cell division cycle 14A): located in, IDA PMID:29293958
- Ift20 (intraflagellar transport 20): located in, IDA (part of cochlear outer hair cell; part of cochlea) PMID:25605782
- Mkks (McKusick-Kaufman syndrome): is active in, IBA | located in, IDA (part of cochlear inner hair cell; part of cochlea) PMID:22446187
